Organism: Drosophila melanogaster
Source: Gene Ontology annotations
Aspect: molecular function
Evidence codes: IDA direct assay

Genes annotated directly (1):
- Balat: enables, IDA PMID:28806173

GO term: beta-alanine transmembrane transporter activity
Enables the transfer of beta-alanine from one side of a membrane to the other. Beta-alanine is 3-aminopropanoic acid.
Identifier: GO:0001761
Parent terms: is a neutral L-amino acid transmembrane transporter activity; is a carboxylic acid transmembrane transporter activity
